LINC01982
Homo sapiens, Enrichr library lncHUB lncRNA Co-Expression

Set type: genes whose expression correlates most with the named gene across public RNA-seq samples
Resource: https://amp.pharm.mssm.edu/lnchub/

Genes (100):
AKAIN1, AMPD2, APLP1, ATP1A3, BEGAIN, BSCL2, CACNA2D3, CAMK4, CDH18, CDK5R2, CELF3, CELF4, CFAP20, CHGA, CHGB, CHRNA3, CHRNB4, CPLX2, CYB561, DBH, DDC, DGKK, DISP2, DKK3, DRD2,
DUSP26, DYNC1I1, EML5, EPHA8, FAIM2, FAM163A, GCH1, GNG4, GPR22, HAND2, HCN1, HNRNPUL2-BSCL2, HTATSF1, INA, INSM2, INSRR, JAKMIP1, KCNG4, KCNH5, L1CAM, MAB21L1, MAB21L2, MAGEE2, MAP6, MARCHF4,
MRAP2, NAP1L5, NSG2, OPRM1, PAK3, PENK, PHOX2A, PHOX2B, PLCXD3, PRCD, PROKR1, PTPRN, PTPRN2, RAB3C, RET, RIMBP2, SCG2, SCG5, SCN3B, SEZ6L2, SHF, SLC10A4, SLC18A1, SLC18A2, SLC24A2,
SLC6A2, SPOCK3, ST8SIA3, STMN2, SYP, SYT2, SYT4, TAGLN3, TBX20, TCEAL6, TCEAL7, TERF2IP, TH, TLX2, TMEM130, TMEM179, TMIE, TMOD1, TMX4, TPBGL, TSTD2, TTC8, TUB, UNC80, VWA5B2
